microRNA set: P02773 S adenosylmethionine biosynthesis
Species: Homo sapiens
Database: miEAA, miRWalk Pathways mature

microRNAs (12):
- hsa-miR-326
- hsa-miR-26b-5p
- hsa-miR-186-5p
- hsa-miR-30a-5p
- hsa-miR-196b-5p
- hsa-miR-335-5p
- hsa-miR-125a-5p
- hsa-miR-193b-3p
- hsa-miR-106b-5p
- hsa-miR-484
- hsa-miR-10a-5p
- hsa-miR-324-3p
